microRNA set: cellular response to prostaglandin E stimulus (GO:0071380)
Species: Mus musculus
Database: miEAA, GO Annotations indirect mature

microRNAs (53):
- mmu-let-7b-5p
- mmu-miR-101a-3p
- mmu-miR-101b-3p
- mmu-miR-10a-5p
- mmu-miR-10b-5p
- mmu-miR-1195
- mmu-miR-1199-5p
- mmu-miR-133a-3p
- mmu-miR-139-5p
- mmu-miR-143-3p
- mmu-miR-144-3p
- mmu-miR-145a-5p
- mmu-miR-149-5p
- mmu-miR-150-5p
- mmu-miR-155-5p
- mmu-miR-15a-5p
- mmu-miR-182-5p
- mmu-miR-1839-5p
- mmu-miR-1904
- mmu-miR-199a-3p
- mmu-miR-207
- mmu-miR-214-3p
- mmu-miR-290a-5p
- mmu-miR-291b-3p
- mmu-miR-292a-5p
- mmu-miR-298-5p
- mmu-miR-29b-1-5p
- mmu-miR-3064-5p
- mmu-miR-3082-5p
- mmu-miR-3085-3p
- mmu-miR-3089-5p
- mmu-miR-3098-3p
- mmu-miR-335-3p
- mmu-miR-335-5p
- mmu-miR-339-5p
- mmu-miR-340-5p
- mmu-miR-342-5p
- mmu-miR-34b-5p
- mmu-miR-350-3p
- mmu-miR-425-5p
- mmu-miR-451a
- mmu-miR-5135
- mmu-miR-544-3p
- mmu-miR-665-3p
- mmu-miR-669f-3p
- mmu-miR-709
- mmu-miR-712-5p
- mmu-miR-741-3p
- mmu-miR-759
- mmu-miR-7b-5p
- mmu-miR-804
- mmu-miR-875-5p
- mmu-miR-9-5p
